regulation of enamel mineralization (GO:0070173)
Mus musculus, miEAA, GO Annotations indirect mature

microRNAs (6):
- mmu-miR-5126
- mmu-miR-124-5p
- mmu-miR-136-5p
- mmu-miR-466q
- mmu-miR-541-5p
- mmu-miR-181a-5p
